microRNA set: positive regulation of programmed necrotic cell death (GO:0062100)
Species: Mus musculus
Database: miEAA, GO Annotations indirect mature

microRNAs (1):
- mmu-miR-138-5p
